Transcription factor: ZNF521 (zinc finger protein 521)
Species: Homo sapiens
Database: ChEA3 tissue library, prostate
Content: genes co-expressed with the factor in samples of this tissue

Co-expressed genes (300):
ATP6V1G3, PLSCR5, SBK2, FOXI1, ASCL4, GPRC6A, DMRT2, ATP6V0A4, RP5-831C21.1, KRTAP5-8, RBP1, ECSCR, KIT, ACVRL1, PRR29, FMO1, FRMD7, RP11-451F20.1, RP11-420K14.2, TEK, BRINP2, CLEC14A, KERA, MMRN1, ATP6V1B1,
ATP6V1C2, RPL9P2, RP11-420O16.2, TM6SF1, RP11-439I14.1, CTD-2515H24.1, CDH5, CETP, CARD16, RPL7AP64, CTD-2302E22.1, ICAM2, RP11-61K20.1, RP11-696L21.2, EIF1P3, ABI3, RBMX2P5, RP11-1018J11.1, RP1-290F12.3, AC013470.8, RP11-10D7.5, FTLP15, WI2-2334D6.1, RP1-101K10.4, TRAV8-5,
OR1L8, RAB11AP1, OR4C46, RP11-259P15.4, ARPC3P5, AKR1B1P7, FABP5P10, TCN2, ZNF705B, MAG, FTLP5, GUSBP8, SLC25A6P4, RP11-793I11.1, UBBP5, CTB-47B8.1, RP11-316E14.2, ATP5PBP6, AC002310.17, CTD-2046J7.1, HMGB1P29, RPL15P21, RP3-399J4.2, UBA52P3, AC068522.4,
RPS7P13, CYP3A7, AP000281.1, PCDH8P1, RPL12P39, ERP29P1, FBN3, RPL17P2, RP11-307L3.2, RPL21P103, BDH2P1, RP11-193E15.4, AC004692.5, RPL35P9, RP11-438P9.2, MYL12AP1, RPLP0P7, RP11-454P7.1, ATP6V0D2, RPL7P56, ARF4P1, RP11-3K16.1, RPL11P5, HNRNPA1P71, RPLP1P13,
SPATA3, MTND4LP1, RP11-218F4.2, RPL12P34, SLC25A6P2, TPT1P2, PGDP1, RPL27AP8, RPS26P11, PHOX2A, RPL7P49, UBE2D3P1, RP11-123J14.1, RP1-181J22.1, RP11-606P2.1, RP11-335F8.2, RP11-336N8.3, RP11-1099M24.8, RPL31P63, RPS27AP1, ARHGAP24, HSPA8P20, PECAM1, AMD1P2, FDPSP5,
IFITM9P, RP11-114F3.2, RP11-255I10.1, RPS26P54, RPL23AP41, RP11-864G5.1, IGSF23, HNRNPA3P7, RP11-166B14.1, HNRNPA1P24, RP11-173E2.1, RPL31P35, RP11-686D22.7, ASCL3, EEF1B2P1, RP13-258O15.1, ALDH1A1, RP11-3D23.1, RPL5P28, RPL34P27, RPL3P11, PSG9, SLC25A5P2, CCL15-CCL14, CTD-2587H24.1,
GAPDHP76, LSM3P2, RP11-73B8.1, RP11-449L13.2, HTR1B, CTD-2228K2.2, TUBBP9, LDB2, RP1-228H13.1, RP11-43D4.2, GAPDHP31, RPL7P12, RP11-467I20.3, HMGB1P13, RP11-713C19.2, RP11-248J23.5, AC098824.6, ATP5MC2P4, BFSP1, RPL34P18, RPL35AP21, RP11-84H6.1, ZNF705G, ZNF705D, FTLP2,
RPL21P67, RP11-407P2.1, AC002069.5, TNMD, AC012065.5, ELOCP2, PYY, BTF3P13, MMP1, RPL21P10, AC097711.1, TOMM20P4, EFEMP1, RP11-30K9.1, GAPDHP14, RPL3P10, PSMC1P9, RPL5P25, LRRC17, RPSAP7, RP11-941H19.2, RP4-792G4.3, EIF3LP1, RP1-249H1.3, OLIG3,
HMGB1P26, EIF4A1P9, YWHAZP2, HMGB3P5, RP11-123M21.2, GS1-21A4.2, HNRNPA1P23, STK31, RP11-346C16.4, RP11-321E2.10, LEUTX, RP11-680H20.1, RPL13AP23, RPL21P127, AP000797.1, CLEC1A, EIF4A2P4, ANGPT2, HSFY4P, ADGRF5P2, NDUFB4P12, RPL23AP75, NPM1P32, LA16C-360H6.2, GAPDHP28,
MYCT1, RPL15P2, DNAJB5P1, RPL21P65, LRRC43, ARHGDIB, RPL36AP40, ERVFRD-1, RP11-715J22.1, GAPDHP66, RPL3P5, RPL21P132, AC013429.5, RP11-157F20.1, RPL7P38, H3C9P, GS1-44D20.1, ST3GAL6, RPL17P26, HNRNPA1P56, RP11-325E14.2, EIF3LP2, RP11-435F17.1, RPL12P35, RP1-127B20.4,
PPIAP15, GPATCH11P1, RPL10AP5, RPS4XP20, OVOL3, RPS15AP38, RPL35P1, RPL7P13, RPL36AP21, RP11-129B9.1, RPL17P43, PROS2P, RPL5P6, SETP4, IGKV3D-7, ST13P19, RP11-324H7.1, DNAJC15, RGS4, RHOJ, RP11-328C8.2, GRB14, RPL17P33, AP000357.4, RPL21P4,
BTF3P10, NPFF, RP1-292B18.1, RPL12P41, CCDC197, HMGB1P4, RPL7P59, RPL21P11, RPL21P39, RP11-209A2.1, AC008694.2, AC111155.1, ANXA2P2, RPS15AP24, SLC6A12, AC073072.7, RP11-761B3.1, RP11-745A24.2, STK32A, MCAM, PLCB2, ESM1, RPS3AP49, RPL21P2, PTGES3P3
